# Metachondromatosis

Organism: Homo sapiens
Source: Enrichr library Rare Diseases AutoRIF ARCHS4 Predictions
Set type: genes associated with a disease
Resource: https://amp.pharm.mssm.edu/geneshot/

Genes (200):
ABL1, ACTN1, ACTN4, ADAM9, ADAMTS2, ADGRA2, AFF4, ANGPTL2, ANKRD52, APP, ARHGEF17, ATP13A3, ATRN, BCAR1, BCAR3, BMP1, CALR, CALU, CAPN2, CAV1, CAVIN1, CCN1, CCN2, CCND1, CD151,
CD248, CD81, CDC42BPB, CDC50A, CENPB, CHPF, CHPF2, CHST3, CKAP4, CLIC4, CLMP, CNOT12, COL12A1, COL16A1, COL1A1, COL1A2, COL5A1, COL5A2, COL6A1, COL6A2, COL6A3, COPZ2, CRIM1, CRTAP, CTNNA1,
CTNND1, CYFIP1, CYTH3, DAG1, DDR2, DKK3, EFEMP2, EHD2, EIF4G1, EMILIN1, ERF, EVC, EXT1, EXT2, FAM20C, FBLN2, FBN1, FKBP10, FKBP9, FLNA, FLNB, FN1, FRMD6, FSTL1, GALNT2,
GANAB, GAS6, GNG12, GNS, GPC1, GPR107, GREM1, HDLBP, HEG1, HTRA1, IGFBP4, IGFBP6, IRS1, ITGA2, ITGA3, ITGAV, ITGB1, ITGB5, KDELR2, KIF1C, KIRREL1, LAMB1, LAMB2, LAMC1, LAMP1,
LASP1, LGALS1, LIMA1, LMNA, LOX, LOXL1, LOXL2, LRP1, LRRC59, LTBP2, MAP4, MARVELD1, MGAT4B, MICALL1, MMP14, MMP2, MPRIP, MRC2, MRGPRF, MXRA8, MYH9, MYO1B, MYO1C, MYO1E, MYOF,
NBL1, NDST1, NFE2L1, NIBAN2, NT5E, OSMR, P4HB, PALM2AKAP2, PARVA, PCDHGB5, PCOLCE, PDCD1LG2, PDGFRB, PKM, PLCB3, PLOD1, PLOD2, PLXNA1, PLXNB2, POFUT1, PRRX1, PTK7, PTPRK, PVR, PXDC1,
PXDN, RAB11FIP5, RAD23B, RCN3, RRAS, RRBP1, SDC1, SDF4, SEC61A1, SELENON, SERINC2, SERPINH1, SH3BP4, SH3PXD2A, SH3PXD2B, SHC1, SLC12A4, SLC39A7, SLC4A2, SNX33, SNX9, SPARC, SURF4, SYDE1, TBC1D9B,
TEAD1, TGFBI, THBS1, TIMP2, TM9SF3, TMBIM1, TMEM63B, TNFRSF12A, TNS3, TPM4, TRAM2, TRIO, TSPAN4, TTYH3, TUBB6, TWIST2, UBE2Z, VASN, VEGFC, VIM, WDR1, YAP1, YKT6, ZC3H7B, ZDHHC5
